Fam126a
Mus musculus, miEAA, NPInter mature

microRNAs (9):
- mmu-miR-293-3p
- mmu-miR-551b-3p
- mmu-miR-205-5p
- mmu-miR-708-3p
- mmu-miR-346-5p
- mmu-miR-381-3p
- mmu-miR-329-3p
- mmu-miR-193a-3p
- mmu-miR-292a-3p
